Set: PMC3553066-2043-9113-2-22-S6.xlsx-DE-Tomlins2007-down-UniGene Symbol
Species: Homo sapiens
Database: Enrichr library Rummagene signatures
Study: PMC3553066
Set type: gene sets mined from supplementary tables of open-access papers
Resource: https://rummagene.com/

Labelled down (252):
ABHD2, ACIN1, ACP5, ACSS3, ADH5, ADPRM, AFDN, AFF3, AGTRAP, AHSG, AKAP7, ALOX5, AMOT, ANG, ANKH, ANTXR2, ANXA1, AP1G1, APTX, AQP9, ARG2, ARL4D, ARL8B, ATXN7L1, AZGP1,
B2M, B3GLCT, CARF, CCDC149, CCDC50, CCK, CCNDBP1, CD38, CD46, CD99, CDC14B, CDC14C, CFAP107, CHD3, CMTM3, COG7, COL17A1, COL7A1, COL9A1, COPS7A, CPLX3, CSF2RB, CTSB, CYP27A1, CYP3A5,
CYP4B1, DDX5, DNAJC3, DOCK7, DPP4, DPYD, DPYS, DST, DYNC1I1, EBP, EFEMP2, EFS, ELF4, EMP2, ENG, ERBIN, ERI1, ERLIN2, ERP29, FCGRT, FGD4, FLNB, FOXK2, FURIN, FYRD1,
FZD1, GABRE, GADD45B, GAS1, GATA3, GLG1, GLUD1, GLUD2, GMPR, GNAT1, GPC1, GPD1L, GPR108, GRK3, GSR, GSS, GSTM2, GSTM4, GSTP1, H1-0, HADHA, HMGCS1, HOXA13, HYI, ID4,
IFITM2, IFITM3, IL1R1, IMMP2L, IREB2, ITGA2, ITM2C, JMJD4, JMJD7, KLF8, KREMEN1, KRT14, KRT5, LAMB2, LGALS3BP, LGALSL, LIFR, LIMK2, LPAR6, LPCAT3, LSAMP, LSM6, LSS, MAF, MAFG,
MAPRE1, MBNL2, MBTPS1, MEIS2, MICOS10-NBL1, MME, MMP13, MPZL2, MR1, MRPL39, MRPL43, MT1X, MT2A, MTMR10, MVK, MYOF, NBL1, NCOA4, NFIB, NIPAL3, NR4A1, NRP2, OS9, OSGIN1, OSTF1,
OTULIN, PAK1IP1, PALMD, PARP6, PCYOX1, PCYT2, PDCD4, PDE11A, PDE12, PDK2, PDLIM5, PEX13, PGAP4, PHF5A, PHKG1, PIGN, PIK3R1, PLCB4, PLEKHA6, PLG, POLR3E, PRIM2, PTN, RAB11B, RAB27B,
RAB3GAP2, RBBP8, RBM47, REEP5, RHOBTB3, RND3, RNF128, RNF141, RPAIN, RSPH14, RUBCN, SAV1, SEMA4A, SGCE, SGK1, SH3BGRL2, SLC12A2, SLC14A1, SLC16A5, SLC22A3, SLC25A37, SLC2A5, SLC35A1, SLC39A10, SLC40A1,
SLC49A3, SMAD4, SMC5, SNAI2, SNAP23, SNRPN, SNUPN, SNURF, SOAT1, SON, SORD, SRD5A1, ST6GALNAC2, STAT1, STAT3, STXBP6, SULT2B1, SUMF2, SV2B, SYNJ1, SYT1, SYTL4, TBKBP1, TBX3, TDP2,
TGFB3, THSD4, TLE2, TLE5, TM2D2, TM9SF3, TMCO1, TMEM121B, TMEM254, TOM1L2, TP63, TPMT, TRAPPC13, TRIM29, UBA7, UBE2J1, VGLL3, VPS39, WDR41, WFDC2, XBP1, ZDHHC18, ZNF395, ZNF532, ZNF569,
ZNF827, ZRANB1
